Organism: Homo sapiens
Source: Harmonizome dataset Pathway Commons Protein-Protein Interactions
Set type: interacting protein
Association: protein-protein associations from low-throughput or high-throughput protein-protein interaction data
Measurement: association by data aggregation

Genes (65):
LRP1B FGR SCAF4 PIGK CTSG SUMO2 SRPX2 EGFR KLK4 HGF PGAP1 PLG OXCT1 MET IGF2R GPAA1 NOTCH2 HCK PDGFRB EEF1A1 SELENBP1 STAT1 TYK2 TXNDC17 ITGAV
ELAVL1 PFN2 SERPINE1 VLDLR SERPINB6 IL6ST WDHD1 GPLD1 LPA PSAP VMA21 PLAU ITGB1 SRC CTTN ITGB2 CTSA VTN SERPINE2 LYN HRG PIGU MMP12 ITGAM SDHAF2
LRP1 SERPINB8 SURF2 ITGB5 PIGT TBCA HDLBP FAP JAK1 KNG1 ELANE UBQLN2 CTRC PIGS FYN

Gene list: PLAUR
plasminogen activator, urokinase receptor. This gene encodes the receptor for urokinase plasminogen activator and, given its role in localizing and promoting plasmin formation, likely influences many normal and pathological processes related to cell-surface plasminogen activation and localized degradation of the extracellular matrix. It binds both the proprotein and mature forms of urokinase plasminogen activator and permits the activation of the receptor-bound pro-enzyme by plasmin. The protein lacks transmembrane or cytoplasmic domains and may be anchored to the plasma membrane by a glycosyl-phosphatidylinositol (GPI) moiety following cleavage of the nascent polypeptide near its carboxy-terminus. However, a soluble protein is also produced in some cell types. Alternative splicing results in multiple transcript variants encoding different isoforms. The proprotein experiences several post-translational cleavage reactions that have not yet been fully defined. [provided by RefSeq, Jul 2008] (NCBI Entrez Gene Database, 5329)
Link: http://www.ncbi.nlm.nih.gov/gene/5329
